CAF-1 complex
Canis lupus familiaris, Gene Ontology annotations

A conserved heterotrimeric protein complex that promotes histone H3 and H4 deposition onto newly synthesized DNA during replication or DNA repair; specifically facilitates replication-dependent nucleosome assembly with the major histone H3 (H3.1). In many species the CAF-1 subunits are designated p150, p60, and p48.

Identifier: GO:0033186
Synonyms: chromatin assembly factor 1 complex
Parent terms: is a protein-containing complex
Aspect: cellular component
Evidence codes: IBA biological aspect of ancestor; IEA electronic annotation

Genes annotated directly (3):
- CHAF1A (chromatin assembly factor 1 subunit A): part of, IBA; IEA
- CHAF1B (chromatin assembly factor 1 subunit B): part of, IBA; IEA
- RBBP4 (RB binding protein 4, chromatin remodeling factor): part of, IEA
